# KLF3 (KLF transcription factor 3)

Organism: Homo sapiens
Source: ChEA3 tissue library, pancreas
Content: genes co-expressed with the factor in samples of this tissue

Co-expressed genes (300):
ELF1, MBD2, LRCH1, FCHO2, FAM117B, FAM107B, KAT6A, ABI1, JCAD, PROSER1, HECA, SIN3A, MAP3K1, GAB1, STK39, DIAPH1, SOS1, TAB3, L3MBTL3, RAPGEF2, ARHGAP21, RAB8B, CARD6, TAB2, ARAP2,
CYRIA, STK24, JARID2, LYN, PALM2AKAP2, AFF1, PIP5K1B, MKRN1, ZHX2, GAB2, SNAP29, AGO4, BMP2K, RIOK3, C1orf162, CGNL1, PIK3R1, CILK1, TCP11L2, DCAF12, C1orf115, GYPC, IPCEF1, SLAIN2, MBNL3,
PNRC1, ZCCHC2, GCSAM, BCL2, CDC42SE2, YY1AP1, EIF4EBP2, CAB39, NCOA1, PRKCQ, GNA14, SSH2, MOB3B, GIMAP6, CDC14A, YWHAZ, STX11, ERBIN, SEC24B, PELI2, RBM33, BCL6B, MAML2, ERG, PIK3CG,
PTP4A2, UBE2H, IRF8, LITAF, TPM4, MYCT1, SH3BP5, DAB2, WWP1, MXD1, MSN, TUT7, EVI2B, LCP2, ARHGDIB, FRMD4B, PIP4K2A, FYN, PIK3AP1, SNN, CCDC6, CALHM6, GIMAP8, PLEK, TFEC,
NCF2, EPB41, NKG7, RIPK1, KLRB1, AIF1, TMEM71, FOXO4, CCL14, CDYL, CYTIP, ZEB1, LILRA1, AL078584.1, GIMAP4, H4C13, APBB1IP, GIMAP7, DYRK2, CNOT6L, MYZAP, BCL2L2-PABPN1, FLI1, TNIK, RASSF2,
LCP1, SESTD1, RP11-206L10.8, MIER1, CX3CR1, C19orf38, CD244, RFX7, GZMA, STAP1, TOP2B, NUP50, S100A9, PREX2, NCK2, SNRK, HCK, IK, CD48, GIMAP5, FOXO3, GPSM3, AC079325.6, H3C11, TNF,
SASH1, IKZF1, GBP2, PRKD3, TBX21, LRRFIP2, CBLB, MEOX2, TIPE2, SCAF8, TRAK2, SASH3, SAV1, LRRK2, CHMP4B, CA1, WIPF1, ELK4, FYB1, TRGC2, ETV3, GSK3B, WNK1, PPP1R16B, BTK,
MEF2C, TRIM10, NFE2, XXBAC-BCX360G3.2, XXBAC-BPG554J19.2, COP1, CST7, KLF1, GYPA, YLPM1, CELF2, TAGAP, FGFBP2, GZMB, IRAG2, RHBDD1, AC013264.1, FAM107A, SLFN5, MPP7, GZMH, MNDA, H4C6, BIN2, CD52,
MAP4K4, MORC3, ARHGAP25, ARHGEF6, GIT2, LRRC37A16P, NFKB1, PRDM2, UBE2J1, OR2W3, CEACAM21, STK17B, TRAT1, PRKCB, UTP3, PTPRA, STRN, EIF4E3, CD5L, NEDD9, PTBP3, BNIP2, RAB8A, H2AC14, ETS1,
CREBBP, BICRAL, FHDC1, GFI1, SPIC, HCLS1, H2BC14, SNX18, WAC, EPSTI1, TRIM58, ZEB2, DOCK8, RPL23AP42, TCF12, TYROBP, PIK3CA, HBA2, TTLL11, ARID2, SLCO4C1, GIMAP1, SMAP2, GAPT, S100A12,
BPGM, WDR49, IRF2, SIAH2, JAK2, GVINP1, CYFIP2, AQP9, DTHD1, FCGR3A, CLECL1, HIPK1, CYBB, CREB1, EMSY, SP1, LY86, H2BC7, WDR1, GPR174, SATB1, LPL, CASP1, SH3D19, RASSF5,
SERTAD2, IFIT1B, MARF1, ADIPOR1, SNAP23, H2AC8, FGR, CD86, ALAS2, UBE2R2, SNX20, NFATC3, H2AC16, FLACC1, HBM, TLR1, ARHGAP18, RASA2, TASL, CD300A, WDR44, MED13L, CWC22, KLRC4-KLRK1, S100A8
